# ZNF713 human tf ARCHS4 coexpression

Organism: Homo sapiens
Source: Enrichr library ARCHS4 TFs Coexp
Set type: genes whose expression correlates most with the named gene across public RNA-seq samples
Resource: http://amp.pharm.mssm.edu/archs4

Genes (299):
ABCB9, AC010886.2, AC012454.4, AC073065.3, AC083899.1, AC110926.4, AC111200.2, AC156455.2, ACBD7, ACOT11, ACTG1P9, ADAM29, ADAMTS4, ADAMTSL3, ADGRD2, ADRA1A, AGBL4, AGO3, AKAP5, AL049794.1, AL353898.1, AL354828.2, AL365202.1, ALG14, AMD1P4,
AP006285.1, AP006285.2, AP1S3, AP4S1, ASB18, ASB3, ATP1A4, BCAS4, BNIP3P28, BTBD7P1, C1orf167, C2CD3, C2orf81, C2orf92, C4orf36, C5AR2, CA5A, CABP4, CATIP, CATSPER2, CATSPERB, CATSPERG, CCDC122, CCDC30, CCDC38,
CCNB3P1, CDHR4, CDKL5, CEACAM22P, CFAP92, CFAP97D1, CHRNA7, CHST12, CHST6, CLN3, CMB9-22P13.1, CNKSR3, CNR2, CRPPA, CRX, CRYBB2P1, CTB-134H23.3, CTC-281F24.3, CTD-2026D20.3, CTD-2521M24.4, CYB5R5, CYP3A43, CYSLTR1, DCDC1, DDX50P1,
DISP2, DMAC2L, DOCK8-AS1, DZANK1, EFCAB11, EFCAB12, F2RL3, FAAP24, FAM153CP, FAM177A1, FAM221A, FAM228B, FAM9B, FBXL18, FBXL20, FER1L5, FLJ42102, FOXL2NB, FTO, GABPB2, GEMIN6, GPR82, GRM6, GTF2IRD2, GYG2P1,
HCAR1, HELB, HERC2P5, HERC2P8, HINFP, HMGB1P39, HMGB1P8, HNRNPA1P54, HYKK, IFT22, IZUMO2, KB-1980E6.2, KCNG4, KCNK6, KCTD19, KIAA2012, KIF6, KIR3DX1, KLF2P4, KLHL33, KPNA5, LDHBP1, LINC02210, LINC03042, LRMDA,
LRRC36, LRRC57, LRRC74B, LYPD5, MAS1, MBD5, MCF2L2, MDS2, METTL21A, METTL2B, MGAT4C, MGC2752, MOGAT3, MORN3, MPLKIP, MPV17L, MRPS17P1, MTFMT, MTND4P30, MTO1, MYCBPAP, MYO15A, NDUFV3, NEK5, NKAP,
NMNAT1, NOS1, NUGGC, ODF2L, OLA1P2, OLA1P3, OPA3, OPHN1, OR7D2, ORC4, ORC6, P2RX5-TAX1BP3, PANO1, PCBD2, PCDHA10, PCDHA4, PCDHA9, PCDHB1, PCDHB13, PDCD6IPP2, PDE11A, PDE4C, PDZD7, PGBD4, PKD1L2,
PLA2G4C, POLN, PPP5D1P, PRR19, PTGES3L, RAD51D, RHBG, RILPL1, RNFT2, RP1-296G17.3, RP11-111M22.2, RP11-153I24.5, RP11-153M7.3, RP11-15G8.1, RP11-229P13.2, RP11-270M14.1, RP11-286N22.8, RP11-2I17.1, RP11-307A17.2, RP11-339B9.1, RP11-484L7.2, RP11-570L14.1, RP11-583F2.1, RP11-586D19.1, RP11-58E21.1,
RP11-77H9.1, RP5-1000K24.2, RPS6KA5, SAG, SCLY, SCRG1, SEPTIN14, SGK3, SH2D3A, SH2D6, SHISA9, SLC14A2, SLC25A16, SLC25A45, SLC27A5, SLC28A2, SLC30A2, SLC35E2A, SLC35E3, SLC36A2, SLC9A4, SPACA6, SPATA6L, SPC25, SPINK9,
SPIRE2, STPG1, SUZ12P1, TBC1D8B, TCEANC2, TCTN2, TLCD2, TMEM105, TMEM116, TMEM145, TMEM192, TMEM212, TMEM213, TMEM266, TMEM68, TMEM78, TOGARAM2, TPTE2P2, TRIM72, TRIM73, TSLIG3C, TSPAN10, USHBP1, WDPCP, WDR73,
WTIP, XKR9, XPNPEP3, YIPF4, YWHAQP5, ZBTB25, ZBTB8A, ZBTB8B, ZDHHC15, ZDHHC24, ZKSCAN3, ZNF26, ZNF268, ZNF273, ZNF283, ZNF320, ZNF333, ZNF347, ZNF382, ZNF383, ZNF396, ZNF397, ZNF431, ZNF445, ZNF493,
ZNF506, ZNF527, ZNF556, ZNF562, ZNF583, ZNF626, ZNF665, ZNF667, ZNF674, ZNF70, ZNF716, ZNF726, ZNF766, ZNF774, ZNF785, ZNF788P, ZNF793, ZNF8, ZNF829, ZNF835, ZNF891, ZNF969P, ZNF99, ZSCAN5A
